cholangiocyte proliferation
Rattus norvegicus, Gene Ontology annotations

The multiplication or reproduction of cholangiocytes, resulting in the expansion of the cholangiocyte population. A cholangiocyte is an epithelial cell that is part of the bile duct. Cholangiocytes contribute to bile secretion via net release of bicarbonate and water.

Identifier: GO:1990705
Synonyms: hepatoblast proliferation
Parent terms: is a epithelial cell proliferation
Aspect: biological process
Evidence codes: ISO sequence orthology

Genes annotated directly (2):
- Mki67 (marker of proliferation Ki-67): acts upstream of or within, ISO
- Notch2 (notch receptor 2): acts upstream of or within, ISO
